Organism: Homo sapiens
Source: Probes & Drugs

Targets (8):
- CDK7 (cyclin dependent kinase 7): biochemical pActivity 7.72
- CDK9 (cyclin dependent kinase 9): biochemical pActivity 6.02
- CDK1 (cyclin dependent kinase 1): biochemical pActivity 7.44
- CDK8 (cyclin dependent kinase 8): biochemical pActivity 6.71
- CDK2 (cyclin dependent kinase 2): biochemical pActivity 6.83
- CDK5 (cyclin dependent kinase 5): biochemical pActivity 6.76
- MNAT1 (MNAT1 component of CDK activating kinase): biochemical pActivity 7.86
- CCNH (cyclin H): biochemical pActivity 7.86

Compound: THZ2
